Organism: Homo sapiens
Source: DisGeNET, all sources
Class: Anatomical Abnormality

Score 0.1 to 0.3 (6):
- HRAS (HRas proto-oncogene, GTPase)
- KRAS (KRas proto-oncogene, GTPase)
- NRAS (NRAS proto-oncogene, GTPase)
- OFD1 (OFD1 centriole and centriolar satellite protein)
- PNKP (polynucleotide kinase 3'-phosphatase)
- KLHL7 (kelch like family member 7)

Disease: Abnormality of toe
UMLS: C2674738
